Organism: Homo sapiens
Source: Enrichr library Jensen COMPARTMENTS
Set type: proteins located in a subcellular compartment
Resource: http://compartments.jensenlab.org/

Genes (28):
- ITGA1 (integrin subunit alpha 1)
- ITGA2 (integrin subunit alpha 2)
- ITGA11 (integrin subunit alpha 11)
- ITGB5 (integrin subunit beta 5)
- ITGB8 (integrin subunit beta 8)
- ITGA6 (integrin subunit alpha 6)
- ITGA10 (integrin subunit alpha 10)
- ITGA4 (integrin subunit alpha 4)
- ITGA9 (integrin subunit alpha 9)
- LYN (LYN proto-oncogene, Src family tyrosine kinase)
- TSPAN32 (tetraspanin 32)
- ITGB3 (integrin subunit beta 3)
- ITGB6 (integrin subunit beta 6)
- ITGB1 (integrin subunit beta 1)
- ITGA5 (integrin subunit alpha 5)
- ITGA3 (integrin subunit alpha 3)
- ITGAV (integrin subunit alpha V)
- ITGAM (integrin subunit alpha M)
- ITGB4 (integrin subunit beta 4)
- ITGA8 (integrin subunit alpha 8)
- ITGAX (integrin subunit alpha X)
- ITGB7 (integrin subunit beta 7)
- ITGB2 (integrin subunit beta 2)
- ITGA2B (integrin subunit alpha 2b)
- ITGAL (integrin subunit alpha L)
- ITGA7 (integrin subunit alpha 7)
- NPNT (nephronectin)
- ITGAD (integrin subunit alpha D)

Gene list: Integrin complex
